# SPIN1 (spindlin 1)

Organism: Homo sapiens
Source: ChIP-Atlas target genes
Method: ChIP-seq peaks within 1 kb of the transcription start site, averaged over public experiments; at most 1,000 genes are listed

Genes ranked by mean peak score (709):
SZRD1, UBE2I, ENOX2, PCBP2, TAF7, JRKL, CCDC82, ATF7IP, PRCC, TTC14, ASCC2, LUC7L2, FMC1-LUC7L2, ZNF300, GLO1, NUDT19, RBM41, KLHL9, ZNF121, DARS1, ZNF669, CSTF2T, EID1, NDUFA6, PRELID3B,
SNX19, NDUFA8, MORN5, ZNF451, ZNF585A, FBXO38, ZNF594, ZNF562, ZNF140, ATP5MC2, SCNM1, LYSMD1, ATXN7L3B, CDC27, ATP5MC3, CCDC91, COPB1, ZNF674, CMTR2, HMGCS1, NUBP1, ZNF572, RNF14, THAP3, RAB5B,
NMT1, DCAKD, TRIQK, TUBA1C, ZNF134, CCNT1, ZNF195, DELE1, TNFRSF1A, BTN2A1, R3HDM2, MIS12, DERL2, DENND2B, ZBED8L, GAPVD1, ARHGAP39, TMEM115, SOX6, C11orf58, ARMCX3, FNBP4, MRPL19, ZNF614, PROSER3,
ZNF274, RRM1, BCDIN3D, TUFM, SH2B1, CUEDC2, PHF14, ZNF473, VRK3, UBFD1, EARS2, ZNF7, ZNF302, PPP1R8, POLR3E, ZDHHC13, SMARCE1, MLH1, MBTPS2, INCENP, EPM2AIP1, CSDE1, DCAF5, ZNF37A, WAC,
DHRS4, ZNF426, MLF2, UBE2C, TMEM18, MRS2, KAT7, DDIT3, SWSAP1, ASB8, SUB1, ATG4C, FDPS, UBOX5, STYXL1, NDUFB4, FASTKD5, DCTN2, CCDC22, ZFYVE19, DNAJC17, DDX47, ZNF180, ZNF24, ARL14EP,
DUSP12, NCSTN, COPA, DERL1, GPHRB, ZNF680, COPB2, CLPX, SNRPB2, TTC33, RANGRF, IQCB1, EAF2, PRMT3, DAZAP2, TTC12, MINDY3, NCOA4, TRNT1, TMED4, AK2, PSMB7, TSSC4, NUDT2, KIF24,
ZBED8, PEX2, CARS1, PSMA1, UBE3B, PIGC, PA2G4, DCP1B, CTDSP2, CASP7, KRABD5, TTC21B, MRPL3, PABIR1, ZNF559-ZNF177, ZNF559, LARP4, MDM2, ZKSCAN8, DRG2, RTCA, TOP3A, SMCR8, ZNF92, SRSF10,
MED10, HM13, RPGRIP1L, FTO, DHX30, TRAFD1, STRAP, ZNF484, ZNF48, TANGO6, AARS2, STX16, MED7, INTS2, DRG1, POLR2J3, SMC1A, RIBC1, DDX59, KGD4, RIMOC1, BCL2L1, GMNN, DDX50, CBFA2T2,
ZNF655, RACGAP1, CMAS, C8orf33, SRSF4, PSKH1, ZNF416, RETSAT, GINS3, EBNA1BP2, CFAP57, SERINC3, KDELR1, WDR36, USP40, TRIM21, TRAF6, RIF1, RAG1, LSM5, IREB2, ARL17B, ARL17A, ADIPOR2, RBM4B,
ZNF20, RMDN1, PGAP2, PCGF6, MED30, CPNE3, TRIP11, H2BC26, H2AC25, UBXN4, DDX23, CDK4, KRABD3, BLOC1S1, ATG2A, ZNF875, ZNF527, TM2D1, MRPS35, RC3H1, SLC61A1, MAGEF1, HIGD1A, TENT2, SLC25A46,
MTR, UQCRQ, POLD3, KIN, GDF9, CEP41, ATP5F1C, ZNF311, SF3A2, PLEKHJ1, PDIK1L, HSD17B12, GNAI3, CCDC59, C6orf136, MARS1, HNRNPR, CEP72, ARHGAP9, ZNF91, TMEM9B, NAA25, EID2B, CDC16, BRMS1L,
ZNF493, ZNF480, TPP2, THAP5, DNAJB9, ANKEF1, ACTR8, ZNF430, SDHAF2, CPSF7, CELF1, THUMPD1, MMADHC, MARCHF7, LDHB, ETFRF1, DNAI7, AMZ2, EXOC7, CETN3, CAPN1, PI4KB, PHF7, GALK2, COPS2,
BAP1, ARPC3, ZNF714, TMLHE, SPRY3, PWP1, NEK9, HINT2, HDHD5, API5, ZNF585B, WDR70, SLX1B, SLX1A, RUFY2, RNF34, RNF187, PTPMT1, PRRC2C, POLA2, BOLA2B, BOLA2, ZZEF1, ZNF112, TUT7,
TCTN1, TADA1, SEC24A, RPL18A, LAMTOR5, KATNB1, CYB5D2, ZNF672, ZNF546, RNASEH1, RHBDD2, PRPF8, PMEL, MTCH2, CDK2, UNC50, TUBD1, TFAM, RPS6KB1, MANF, GLE1, EEF1AKMT1, COA5, UPRT, TBC1D31,
STAMBP, SLC25A13, RFWD3, RBIS, ETFBKMT, DNAJC21, ZYG11A, ZNF675, XPA, MTERF2, ACTR1A, SSR2, SKP1, SETD5, RBM12B, POLR1F, MRE11, EXOSC10, BTF3, ANKRD49, TKT, PDRG1, PAM16, OSTC, LDAH,
LAMP2, KIF14, DPH5, COPZ1, ZSCAN12, PHC3, NME1-NME2, NME1, LRRC58, CNPY2, BOLA2-SMG1P6, ZNF622, ZBTB38, WDR20, UBE2L3, SEM1, PSMA5, HSP90AA1, EIF1B, CHCHD3, TMEM106C, RPA2, MKLN1, MED15, FAM234A,
CEP20, ZNF724, TMEM106B, SAR1B, ZNF107, SPG11, SPEF2, SLC35B3, PBRM1, NR1H3, GNL3, ANKRD10, ACP2, ZNF607, RALA, LIMA1, ELP6, COX7A2L, TMED9, SLC25A38, RHNO1, RAB18, PRPS1, MRPL24, GHITM,
FOXM1, DAP, CLK3, CDK12, ASPHD1, ANKRD40, ZMAT5, XRN1, UQCR10, TUBA1B, SULT6B1, SEC14L1, PCM1, OAZ2, NCBP3, LSM14A, HIPK1, GPR137, DDX18, CEP76, CEBPZOS, TARDBP, STPG2, RBSN, PSMD14,
PPAN-P2RY11, PPAN, PDAP1, MOB1A, IMPA1, HMCES, DNAJC10, CCT8, BUD31, AIP, JTB, GOLGA1, COX5B, ATP5F1B, ZNF143, TTBK2, TSPAN31, TRIM46, SPINDOC, SNRPD2, QPCTL, KRTCAP2, KANSL2, E4F1, TOPBP1,
TF, POLR2D, PITPNB, NUP205, TSLIG3B, EFCAB6, ATP6V1G1, APPL2, ZXDA, ZNF567, TXNL4B, TTC7A, TMEM177, RPS3, MED9, MCFD2, MAPK14, MAP2K4, DPF2, DHX38, ARL8A, ZNF529, ZNF250, ZC3H15, UTP25,
TCERG1, RPAP1, RAB1B, PYM1, PHOSPHO2, PHF3, OBI1, HSPA9, ESD, CFAP210, YJU2B, ZNF8, ZNF189, VPS39, TFDP1, SMYD5, PARN, NOMO2, MRPL50, FAN1, MISO1, ATR, ADSS2, ZNF213, SLC38A7,
RPTOR, PPP1R26, PCNP, LRRC61, CUL5, CNEP1R1, CEP295, ACTR3C, UGT8, SRSF1, SMC3, SERINC4, PSMD2, PSMC4, POLR2F, HYPK, CIB2, C22orf23, ACLY, ZSCAN20, TTC31, TRPC4AP, TIMM10, PSMD12, PRRC1,
ORC5, FAM185A, CCDC142, ANKRD46, ZNF221, TMEM94, REXO5, RBM5, PRPF19, NLE1, ERI2, ZNF687, RRAGB, RABGGTB, NONO, MTOR, MSRB2, MRPL28, CDK1, AKAP9, UQCRC2, UBA5, TRIT1, RBCK1, RBBP6,
P3H1, NAXE, HNRNPUL1, CHURC1-FNTB, CHURC1, BCL2L2-PABPN1, BCL2L2, ACAD11, SYF2, SS18, HSDL1, H3-3A, DNAAF1, CCDC184, ZNF808, ZC3H14, SHBG, SH3GLB1, SFPQ, SAT2, POLN, NQO2, MTRR, HAUS3, FASTKD3,
COX5A, CDC6, ZNG1E, ZNG1C, TSFM, SRRT, SMIM12, RRP7A, RNF169, PSMB2, MED17, LAMTOR1, GMEB1, FKTN, CLUH, CHMP4B, ASXL2, ZNF708, ZFYVE27, ZFP90, TRA2A, TMED10, SRP14, SEPTIN7, RDH14,
PSMD3, NDUFS5, NAXD, MAP3K10, EIF4G2, WDR73, SENP1, PFKM, NF1, MON1B, ETF1, XPO6, TMEM43, PSMD11, NUP58, MIGA1, KDM5C, CHCHD4, CFAP418, ZNF605, ZNF350, SMARCC1, PTPN23, PPRC1, KPNA6,
IP6K2, DNM1L, VAPB, TSACC, TMEM161A, SNX17, RPL5, EIF2B4, CCT3, RPP14, RPL21, PSPH, KNSTRN, HTD2, ERI3, CCT6A, ZNF343, MRPS30, ANKRD36, WDR3, TOR4A, SEC16A, GDAP2, MTFR1, MAF1,
CNBP, AP2M1, SLC35F6, PSMC1, CNOT1, ZNF891, ZNF10, SRI, SNX29, SAAL1, RHOT1, MKRN1, IDH3A, G6PC3, SCYL1, DCAF8, COPG1, ZMYND12, PPCS, CCDC30, WWOX, POM121, GRHPR, SLC2A6, LAMTOR4,
ZNF277, STX18, FBXO3, FAM149B1, ECD, DOCK4, UNK, MTF1, DAZAP1
